Organism: Mus musculus
Source: singleCellBase
Tissue: Adipose

Markers, PMID 30343900 (2):
Cd4, Foxp3

Markers, PMID 32755590 (4):
- Trbc2 (T cell receptor beta, constant 2)
- Nkg7 (natural killer cell group 7 sequence)
- Il7r (interleukin 7 receptor)
- Ms4a4b (membrane-spanning 4-domains, subfamily A, member 4B)

Markers, PMID 32783918 (3):
- Cd4 (CD4 antigen)
- Cd3d (CD3 antigen, delta polypeptide)
- Cd8b1 (CD8 subunit beta 1)

Cell type: T cells, Adipose
Subtypes: Regulatory T cells (Treg)
Papers: High-Dimensional Analysis Delineates Myeloid and Lymphoid Compartment Remodeling during Successful Immune-Checkpoint Cancer Therapy | Single-Cell RNA Profiling Reveals Adipocyte to Macrophage Signaling Sufficient to Enhance Thermogenesis | TREM2 Modulation Remodels the Tumor Myeloid Landscape Enhancing Anti-PD-1 Immunotherapy
